# hsa-miR-1908

Organism: Homo sapiens
Source: Harmonizome dataset TargetScan Predicted Nonconserved microRNA Targets
Set type: microRNA
Association: target gene-microRNA associations predicted using nonconserved miRNA seed sequences
Measurement: association by computational motif search

microRNA 1908. microRNAs (miRNAs) are short (20-24 nt) non-coding RNAs that are involved in post-transcriptional regulation of gene expression in multicellular organisms by affecting both the stability and translation of mRNAs. miRNAs are transcribed by RNA polymerase II as part of capped and polyadenylated primary transcripts (pri-miRNAs) that can be either protein-coding or non-coding. The primary transcript is cleaved by the Drosha ribonuclease III enzyme to produce an approximately 70-nt stem-loop precursor miRNA (pre-miRNA), which is further cleaved by the cytoplasmic Dicer ribonuclease to generate the mature miRNA and antisense miRNA star (miRNA*) products. The mature miRNA is incorporated into a RNA-induced silencing complex (RISC), which recognizes target mRNAs through imperfect base pairing with the miRNA and most commonly results in translational inhibition or destabilization of the target mRNA. The RefSeq represents the predicted microRNA stem-loop. [provided by RefSeq, Sep 2009] (NCBI Entrez Gene Database, 100302263)

Genes (310):
ISLR2, INTS15, IL17REL, GNG7, ABO, DEUP1, ACSL3, WIPF3, ESPN, RMND5A, CYP3A43, NTN5, SIGLEC8, URB1, CCDC144A, STK33, PROP1, GLO1, CCL22, FKBP8, FHL3, LSP1, WWOX, REG4, ZNF784,
ARAF, UNC13D, IL11, BEGAIN, TMBIM1, CSNK2A1, NT5C3B, UBXN6, PTGDS, CCR7, CCDC169-SOHLH2, DISC1, IGHMBP2, PDIA2, CBX2, MX2, PIP5K1C, DPP9, PRDM15, SOHLH2, KCP, PDXP, M1AP, GMIP, ZBTB22,
TMCO6, HSPB1, SLX4, OTOS, MYO1G, C1QTNF6, TBL1X, TMEM132A, EPB41L1, P4HTM, LRRC4B, ARHGAP6, MVB12A, PCSK1N, PTBP3, DCTN5, CNN2, SPRY4, POLM, BCAN, ACAP1, TNIP2, EPO, SLC25A40, SMCR8,
FAM43A, TAMALIN, PPP5C, LDOC1, IQCE, CNOT12, FASN, CLSTN1, DENND1A, IFI35, PABPC1L2A, PABPC1L2B, ZFPM1, CDKN2A, RASD2, STPG1, GJD3, CERS4, PAXX, MDGA1, EZR, HAPLN3, USP11, CYS1, ARHGEF18,
HNRNPUL1, KIFC2, IRAK2, SNX8, TNFRSF4, FADD, SLC25A44, ITGB4, NKIRAS2, ABCD1, C16orf90, SLC26A1, TOMM40, TRIM62, STK11, LMF1, PPP1R27, FBXL16, FKBP15, CDHR1, NRARP, FBXW5, COL4A3, CYTH1, ZDHHC7,
CDC42EP4, FLT1, G6PD, MAD1L1, H6PD, PITPNM2, FAAP20, RAD51B, CDX1, PRKDC, NKX3-2, ANKRD13B, DNM1, TMEM120B, GPER1, LRRK1, TVP23A, SCAMP4, LINC03040, RAB11B, ADAR, DDTL, COL8A2, STIMATE, STX16,
CSF1, SPI1, SETD4, HAND2, ZCCHC24, CDK5R1, C14orf180, EPHA2, NCAM1, SERINC2, CDIN1, MXD4, ATAT1, SNAI3, CC2D1A, RAX2, GGA3, AK3, SIX2, GRINA, CRTC1, SLC75A1, FLCN, PPAN-P2RY11, VASH1,
RFX1, LLGL2, TTBK1, ST14, VAT1, ZDHHC8, LRATD1, NXPH3, CALML3, SLC2A4RG, RER1, TMEM184B, LINGO1, LINC01465, GBP5, IQSEC2, P2RY11, MYLK2, EXOC4, PNCK, EXTL1, MED15, PALM, ATP1B2, GID4,
SLC8B1, DPF1, NFIC, PI4K2A, CSDC2, BARHL1, CYB561A3, MIA2, VSX2, DLGAP4, AATF, CMTM3, CALCOCO2, C3orf70, EVC, PFAS, TMEM63C, PHF21B, TNFRSF8, UBE2NL, SP2, CIAO1, WBP2, WDR7, NF2,
WDR5, CABLES1, NLRP8, CYP8B1, CCR1, OLFM2, TNRC6C, RGS6, KIF13B, YIF1B, PAFAH1B2, DHTKD1, SHISA9, ADGRA1, WNK3, ILK, PLXNA4, PLA2G6, RIMS3, ZNF628, ADAM8, FAM81A, RAB36, SLC39A3, GPD1,
MAFB, SARS1, ARID3B, PORCN, CSNK1G2, ETV6, PIK3R5, NXF1, TPBGL, CD40LG, AKAP3, GAL3ST3, CYP2B6, AMPD2, ADISSP, TMEM143, MAD2L2, NXPH4, CEP170B, GNAI2, PPID, ATP9A, UBR4, PDGFRA, NAAA,
TNN, USP20, PRRT1, RUSC1-AS1, LRRC8A, MMP25, CALR, CACTIN, PEX26, ST6GAL1, C6orf141, HEYL, LAMB3, ELF4, PCIF1, ADCYAP1R1, ABLIM3, SH2D1B, CAMKMT, KCTD2, GDAP1L1, MAPKBP1, SIGLEC7, DENND5A, RBCK1,
ZBED10P, SRRM4, SEC14L2, C20orf144, GPSM3, RS1, ADAMTS15, SEC22C, FOXN4, HDAC10

Link: http://www.targetscan.org/cgi-bin/targetscan/vert_70/targetscan.cgi?mirg=hsa-miR-1908
